# lysosome localization (GO:0032418)

Organism: Homo sapiens
Source: miEAA, GO Annotations indirect mature

microRNAs (699):
hsa-miR-1243, hsa-miR-378a-5p, hsa-miR-548aq-3p, hsa-miR-4538, hsa-miR-6516-3p, hsa-miR-8084, hsa-miR-6821-3p, hsa-miR-491-5p, hsa-miR-454-3p, hsa-miR-6833-5p, hsa-miR-4668-5p, hsa-miR-216a-3p, hsa-miR-25-3p, hsa-miR-330-3p, hsa-miR-6789-3p, hsa-miR-7704, hsa-miR-214-3p, hsa-miR-6783-5p, hsa-miR-503-5p, hsa-miR-4726-5p, hsa-miR-4793-5p, hsa-miR-4638-5p, hsa-miR-6083, hsa-miR-378c, hsa-miR-6790-3p,
hsa-miR-4295, hsa-miR-665, hsa-miR-151a-5p, hsa-miR-1307-3p, hsa-miR-3926, hsa-miR-4297, hsa-miR-5589-5p, hsa-miR-6747-5p, hsa-miR-378h, hsa-miR-7106-5p, hsa-miR-8485, hsa-miR-1255a, hsa-miR-875-3p, hsa-miR-324-5p, hsa-miR-32-5p, hsa-miR-6837-3p, hsa-miR-3187-3p, hsa-miR-98-5p, hsa-miR-92a-3p, hsa-miR-877-5p, hsa-miR-519d-3p, hsa-miR-584-3p, hsa-miR-3681-3p, hsa-miR-103a-3p, hsa-miR-301b-5p,
hsa-miR-122-3p, hsa-miR-6895-5p, hsa-miR-3667-3p, hsa-miR-372-5p, hsa-miR-6720-5p, hsa-miR-6814-5p, hsa-miR-4483, hsa-miR-331-3p, hsa-miR-3197, hsa-miR-6846-3p, hsa-miR-4700-3p, hsa-miR-519a-3p, hsa-miR-6862-5p, hsa-miR-545-3p, hsa-miR-497-3p, hsa-miR-593-3p, hsa-miR-4664-5p, hsa-miR-124-3p, hsa-miR-4266, hsa-miR-3942-3p, hsa-miR-765, hsa-miR-1-3p, hsa-miR-3120-5p, hsa-miR-616-5p, hsa-miR-200a-3p,
hsa-miR-1183, hsa-miR-7111-3p, hsa-miR-3915, hsa-miR-3612, hsa-miR-6871-5p, hsa-miR-4478, hsa-miR-6086, hsa-miR-548bb-3p, hsa-miR-5590-3p, hsa-miR-4512, hsa-miR-15b-5p, hsa-miR-548ac, hsa-miR-1184, hsa-miR-5195-3p, hsa-miR-526b-5p, hsa-miR-520h, hsa-miR-603, hsa-miR-4722-3p, hsa-miR-527, hsa-miR-4496, hsa-miR-744-5p, hsa-miR-6852-5p, hsa-miR-5004-5p, hsa-miR-766-5p, hsa-miR-149-3p,
hsa-miR-6729-5p, hsa-miR-1179, hsa-miR-6742-3p, hsa-miR-2861, hsa-let-7a-5p, hsa-miR-1299, hsa-miR-181d-5p, hsa-miR-424-5p, hsa-miR-1910-5p, hsa-miR-4703-5p, hsa-miR-6881-3p, hsa-miR-7152-5p, hsa-miR-6745, hsa-miR-6516-5p, hsa-miR-4524b-5p, hsa-miR-520e-3p, hsa-miR-483-5p, hsa-miR-19a-3p, hsa-miR-1972, hsa-miR-4303, hsa-miR-6715b-5p, hsa-miR-6859-3p, hsa-miR-1292-3p, hsa-miR-183-5p, hsa-miR-655-3p,
hsa-miR-4676-5p, hsa-miR-1343-5p, hsa-miR-671-5p, hsa-miR-199a-3p, hsa-miR-130b-3p, hsa-miR-422a, hsa-miR-574-5p, hsa-miR-6763-5p, hsa-miR-628-5p, hsa-miR-4524a-5p, hsa-miR-30b-5p, hsa-miR-4487, hsa-miR-4289, hsa-miR-6729-3p, hsa-miR-4465, hsa-miR-29a-3p, hsa-miR-4425, hsa-miR-5088-5p, hsa-miR-205-5p, hsa-miR-3924, hsa-miR-4474-3p, hsa-miR-92b-3p, hsa-miR-106b-3p, hsa-miR-6895-3p, hsa-miR-29b-2-5p,
hsa-miR-4472, hsa-miR-6779-5p, hsa-miR-4329, hsa-miR-3942-5p, hsa-miR-6134, hsa-miR-197-3p, hsa-miR-548m, hsa-miR-4649-3p, hsa-miR-302a-3p, hsa-miR-342-5p, hsa-miR-4670-3p, hsa-miR-188-3p, hsa-miR-5787, hsa-miR-4752, hsa-miR-516b-5p, hsa-miR-3150a-3p, hsa-miR-6799-5p, hsa-miR-423-5p, hsa-miR-5584-5p, hsa-miR-4789-3p, hsa-miR-4486, hsa-miR-17-5p, hsa-miR-301a-5p, hsa-miR-940, hsa-miR-323b-3p,
hsa-miR-4256, hsa-miR-3660, hsa-miR-130a-3p, hsa-miR-16-1-3p, hsa-miR-138-5p, hsa-miR-4750-3p, hsa-miR-4697-3p, hsa-miR-631, hsa-miR-4728-5p, hsa-miR-4453, hsa-miR-6075, hsa-miR-646, hsa-miR-3928-3p, hsa-miR-4526, hsa-miR-4789-5p, hsa-miR-548aw, hsa-miR-4786-5p, hsa-miR-7154-3p, hsa-miR-149-5p, hsa-miR-6077, hsa-miR-1275, hsa-miR-6825-5p, hsa-miR-372-3p, hsa-miR-6821-5p, hsa-miR-548t-5p,
hsa-miR-143-5p, hsa-miR-376c-3p, hsa-miR-190a-3p, hsa-miR-650, hsa-miR-7107-5p, hsa-miR-4688, hsa-miR-34a-5p, hsa-miR-4673, hsa-miR-4253, hsa-miR-6796-3p, hsa-miR-3153, hsa-miR-6783-3p, hsa-miR-6818-3p, hsa-miR-300, hsa-miR-330-5p, hsa-miR-4255, hsa-miR-518a-5p, hsa-miR-16-5p, hsa-miR-4796-3p, hsa-miR-1303, hsa-miR-6761-5p, hsa-miR-338-3p, hsa-miR-4793-3p, hsa-miR-6715a-3p, hsa-miR-4447,
hsa-miR-409-3p, hsa-miR-7160-5p, hsa-miR-595, hsa-miR-548ae-3p, hsa-miR-6819-5p, hsa-miR-4707-3p, hsa-miR-539-5p, hsa-miR-301a-3p, hsa-miR-526b-3p, hsa-miR-4645-5p, hsa-miR-615-5p, hsa-miR-3125, hsa-miR-98-3p, hsa-miR-4753-3p, hsa-miR-892a, hsa-miR-4738-3p, hsa-miR-3654, hsa-miR-367-3p, hsa-miR-4520-3p, hsa-miR-223-5p, hsa-miR-3175, hsa-miR-6847-5p, hsa-miR-339-5p, hsa-miR-7703, hsa-miR-7977,
hsa-miR-365a-5p, hsa-miR-675-5p, hsa-miR-3689c, hsa-miR-6875-3p, hsa-miR-1537-3p, hsa-miR-4725-5p, hsa-miR-659-3p, hsa-miR-150-5p, hsa-miR-615-3p, hsa-miR-520f-5p, hsa-miR-4659a-3p, hsa-miR-4525, hsa-miR-106a-5p, hsa-miR-548j-3p, hsa-miR-125b-2-3p, hsa-miR-4291, hsa-miR-2054, hsa-miR-6859-5p, hsa-miR-4311, hsa-miR-4745-5p, hsa-miR-6888-3p, hsa-miR-6756-5p, hsa-miR-520a-3p, hsa-miR-548x-3p, hsa-miR-661,
hsa-miR-95-5p, hsa-miR-5699-3p, hsa-miR-3914, hsa-miR-3191-5p, hsa-miR-5698, hsa-miR-362-5p, hsa-miR-6765-5p, hsa-miR-6737-5p, hsa-miR-4701-5p, hsa-miR-1205, hsa-miR-1247-5p, hsa-miR-145-3p, hsa-miR-548g-3p, hsa-miR-4505, hsa-miR-4524b-3p, hsa-miR-4751, hsa-miR-3122, hsa-miR-193b-5p, hsa-miR-373-3p, hsa-miR-670-3p, hsa-miR-922, hsa-miR-302b-3p, hsa-miR-6884-5p, hsa-miR-3074-5p, hsa-miR-548u,
hsa-miR-4258, hsa-miR-548am-3p, hsa-miR-4302, hsa-miR-4651, hsa-miR-4645-3p, hsa-miR-4695-5p, hsa-miR-6131, hsa-miR-378d, hsa-miR-939-5p, hsa-miR-301b-3p, hsa-miR-4731-5p, hsa-miR-5589-3p, hsa-miR-633, hsa-miR-1343-3p, hsa-miR-324-3p, hsa-miR-381-3p, hsa-miR-22-3p, hsa-miR-302c-3p, hsa-miR-4723-5p, hsa-miR-7155-3p, hsa-miR-6748-5p, hsa-miR-107, hsa-miR-4714-5p, hsa-miR-6780a-5p, hsa-miR-641,
hsa-miR-4524a-3p, hsa-miR-567, hsa-miR-6777-3p, hsa-miR-4430, hsa-miR-588, hsa-let-7e-5p, hsa-miR-30d-5p, hsa-miR-6888-5p, hsa-miR-3940-3p, hsa-miR-3529-3p, hsa-miR-6864-5p, hsa-miR-215-5p, hsa-miR-184, hsa-miR-1233-5p, hsa-miR-485-5p, hsa-miR-6832-5p, hsa-miR-4779, hsa-miR-3136-3p, hsa-miR-5697, hsa-miR-548ah-3p, hsa-miR-133a-5p, hsa-miR-761, hsa-let-7g-5p, hsa-miR-5186, hsa-miR-520g-3p,
hsa-miR-4655-5p, hsa-miR-10a-5p, hsa-miR-15b-3p, hsa-miR-6511a-5p, hsa-miR-4755-3p, hsa-miR-8071, hsa-miR-6785-5p, hsa-miR-653-5p, hsa-miR-186-5p, hsa-miR-3180-5p, hsa-miR-4643, hsa-miR-4282, hsa-miR-3675-3p, hsa-miR-877-3p, hsa-miR-4696, hsa-miR-6754-3p, hsa-miR-148a-5p, hsa-miR-1976, hsa-miR-378e, hsa-miR-1257, hsa-miR-1304-3p, hsa-miR-202-3p, hsa-miR-1247-3p, hsa-miR-640, hsa-miR-203a-3p,
hsa-miR-3973, hsa-miR-4284, hsa-miR-6776-3p, hsa-miR-302e, hsa-miR-8065, hsa-miR-302d-3p, hsa-miR-181c-5p, hsa-miR-4267, hsa-miR-205-3p, hsa-miR-3680-5p, hsa-miR-412-3p, hsa-miR-4316, hsa-miR-328-3p, hsa-miR-1203, hsa-miR-6778-3p, hsa-miR-92a-2-5p, hsa-miR-23b-3p, hsa-miR-3158-5p, hsa-miR-548aj-3p, hsa-miR-6507-3p, hsa-miR-6829-3p, hsa-miR-6883-5p, hsa-miR-4481, hsa-miR-6778-5p, hsa-miR-5008-5p,
hsa-miR-377-5p, hsa-miR-1252-5p, hsa-miR-4500, hsa-miR-152-3p, hsa-miR-548z, hsa-miR-7156-3p, hsa-miR-26a-5p, hsa-miR-216a-5p, hsa-miR-6733-5p, hsa-miR-6501-3p, hsa-miR-6513-5p, hsa-miR-193b-3p, hsa-miR-581, hsa-miR-148b-3p, hsa-miR-544a, hsa-miR-411-5p, hsa-miR-6739-5p, hsa-miR-6508-3p, hsa-miR-223-3p, hsa-miR-1910-3p, hsa-miR-195-5p, hsa-miR-4477a, hsa-miR-4659b-3p, hsa-miR-378a-3p, hsa-miR-625-5p,
hsa-miR-4639-3p, hsa-miR-3661, hsa-let-7c-5p, hsa-miR-30c-1-3p, hsa-miR-125b-5p, hsa-miR-106b-5p, hsa-miR-151b, hsa-miR-1284, hsa-miR-6870-5p, hsa-miR-7161-5p, hsa-miR-3666, hsa-miR-890, hsa-miR-5196-3p, hsa-miR-128-3p, hsa-miR-4784, hsa-miR-7-5p, hsa-miR-3909, hsa-miR-363-3p, hsa-miR-548d-3p, hsa-miR-3913-5p, hsa-miR-490-3p, hsa-miR-6747-3p, hsa-miR-622, hsa-miR-30a-5p, hsa-miR-6722-5p,
hsa-miR-181b-5p, hsa-miR-218-5p, hsa-miR-583, hsa-miR-122-5p, hsa-miR-30e-5p, hsa-miR-142-5p, hsa-miR-6738-3p, hsa-miR-1251-3p, hsa-miR-198, hsa-miR-1234-3p, hsa-miR-548as-3p, hsa-miR-3190-3p, hsa-miR-4495, hsa-miR-497-5p, hsa-miR-3936, hsa-miR-4768-3p, hsa-miR-593-5p, hsa-miR-29b-1-5p, hsa-miR-155-5p, hsa-miR-30c-5p, hsa-miR-6806-5p, hsa-miR-6786-5p, hsa-miR-371a-5p, hsa-miR-6893-5p, hsa-miR-9500,
hsa-miR-141-5p, hsa-miR-181a-5p, hsa-miR-519c-3p, hsa-miR-7160-3p, hsa-miR-4463, hsa-miR-520d-3p, hsa-let-7f-5p, hsa-miR-2053, hsa-miR-3652, hsa-miR-7157-5p, hsa-miR-7151-3p, hsa-miR-766-3p, hsa-miR-4634, hsa-miR-9-5p, hsa-miR-887-5p, hsa-let-7b-3p, hsa-miR-192-5p, hsa-miR-30b-3p, hsa-miR-6840-3p, hsa-miR-4421, hsa-miR-374c-5p, hsa-miR-329-3p, hsa-miR-93-3p, hsa-miR-508-5p, hsa-miR-4721,
hsa-miR-4747-5p, hsa-miR-6727-3p, hsa-miR-17-3p, hsa-miR-1827, hsa-miR-3121-3p, hsa-miR-3135b, hsa-miR-3689b-3p, hsa-miR-4438, hsa-miR-371b-5p, hsa-miR-4277, hsa-miR-1293, hsa-miR-4279, hsa-miR-7113-5p, hsa-miR-3974, hsa-miR-5684, hsa-miR-3619-5p, hsa-miR-365b-5p, hsa-miR-3611, hsa-miR-26b-5p, hsa-miR-4422, hsa-miR-6818-5p, hsa-miR-6126, hsa-miR-186-3p, hsa-miR-4457, hsa-miR-6792-5p,
hsa-miR-363-5p, hsa-miR-4436b-5p, hsa-miR-939-3p, hsa-miR-520b-3p, hsa-miR-504-3p, hsa-miR-505-5p, hsa-miR-6837-5p, hsa-miR-3664-5p, hsa-miR-20b-5p, hsa-miR-5693, hsa-miR-3941, hsa-miR-3138, hsa-miR-4725-3p, hsa-miR-510-3p, hsa-miR-6849-3p, hsa-miR-764, hsa-miR-1255b-5p, hsa-miR-518c-5p, hsa-miR-4476, hsa-miR-1285-5p, hsa-miR-520c-3p, hsa-miR-8052, hsa-miR-370-5p, hsa-let-7b-5p, hsa-miR-4435,
hsa-miR-7108-5p, hsa-miR-3689d, hsa-miR-3147, hsa-miR-19b-3p, hsa-miR-3190-5p, hsa-miR-297, hsa-miR-125a-3p, hsa-miR-373-5p, hsa-miR-5582-5p, hsa-miR-466, hsa-miR-3714, hsa-miR-7162-3p, hsa-miR-548s, hsa-miR-1276, hsa-miR-4761-5p, hsa-miR-488-3p, hsa-miR-378f, hsa-let-7a-3p, hsa-miR-486-3p, hsa-miR-148a-3p, hsa-miR-24-3p, hsa-miR-548av-3p, hsa-miR-4519, hsa-miR-3613-3p, hsa-miR-5581-5p,
hsa-miR-1206, hsa-let-7i-5p, hsa-miR-6780a-3p, hsa-miR-4310, hsa-miR-6880-5p, hsa-miR-1193, hsa-miR-378i, hsa-miR-5584-3p, hsa-miR-6499-3p, hsa-miR-30c-2-3p, hsa-miR-302f, hsa-miR-7111-5p, hsa-miR-3622b-3p, hsa-miR-651-3p, hsa-miR-1273h-5p, hsa-miR-3622a-3p, hsa-miR-6771-3p, hsa-miR-4458, hsa-miR-500b-5p, hsa-miR-5196-5p, hsa-miR-6828-5p, hsa-miR-4257, hsa-miR-3124-3p, hsa-miR-32-3p, hsa-miR-10b-5p,
hsa-miR-513b-5p, hsa-miR-3916, hsa-miR-3618, hsa-miR-15a-5p, hsa-miR-6824-5p, hsa-miR-6788-5p, hsa-miR-142-3p, hsa-miR-3199, hsa-miR-20a-5p, hsa-miR-3650, hsa-miR-4635, hsa-miR-2467-3p, hsa-miR-6507-5p, hsa-miR-3929, hsa-miR-5197-3p, hsa-miR-6838-5p, hsa-miR-545-5p, hsa-miR-6743-5p, hsa-miR-378b, hsa-miR-6780b-5p, hsa-miR-6808-5p, hsa-miR-1296-5p, hsa-miR-4325, hsa-miR-6793-3p, hsa-miR-6812-5p,
hsa-miR-93-5p, hsa-miR-6124, hsa-miR-362-3p, hsa-miR-4665-5p, hsa-miR-4733-5p, hsa-miR-1197, hsa-miR-3200-5p, hsa-miR-5582-3p, hsa-miR-8070, hsa-miR-7847-3p, hsa-miR-6876-5p, hsa-miR-4666a-3p, hsa-miR-6807-5p, hsa-miR-375-3p, hsa-miR-4437, hsa-miR-6894-5p, hsa-miR-3934-5p, hsa-miR-4649-5p, hsa-miR-145-5p, hsa-miR-6746-3p, hsa-miR-3129-5p, hsa-miR-1228-3p, hsa-miR-199b-3p, hsa-miR-3689a-3p, hsa-miR-455-3p,
hsa-miR-101-5p, hsa-miR-4432, hsa-miR-6794-3p, hsa-miR-575, hsa-miR-451b, hsa-miR-6791-3p, hsa-miR-6867-5p, hsa-miR-521, hsa-miR-5010-5p, hsa-miR-7852-3p, hsa-miR-6870-3p, hsa-let-7f-1-3p, hsa-miR-1305, hsa-miR-4251, hsa-miR-3150b-3p, hsa-miR-4740-3p, hsa-miR-934, hsa-miR-7155-5p, hsa-miR-5011-5p, hsa-miR-125a-5p, hsa-miR-450a-1-3p, hsa-miR-6512-3p, hsa-miR-4722-5p, hsa-miR-512-3p, hsa-miR-130b-5p,
hsa-miR-4269, hsa-miR-6128, hsa-miR-548h-3p, hsa-miR-1294, hsa-miR-219b-3p, hsa-miR-6073, hsa-miR-1825, hsa-miR-1297, hsa-miR-335-5p, hsa-miR-27b-3p, hsa-miR-578, hsa-miR-4640-5p, hsa-let-7d-5p, hsa-miR-608, hsa-miR-6851-5p, hsa-miR-634, hsa-miR-519b-3p, hsa-miR-4271, hsa-miR-4685-5p, hsa-miR-6766-5p, hsa-miR-548az-5p, hsa-miR-484, hsa-miR-3945, hsa-miR-3617-5p
